Organism: Escherichia coli K-12
Source: Gene Ontology annotations
Aspect: biological process
Evidence codes: IDA direct assay

Genes annotated directly (1):
- PBP1Balpha: acts upstream of or within, IDA PMID:330236

GO term: positive regulation of bipolar cell growth
Any process that activates or increases the frequency, rate or extent of bipolar cell growth, polarized growth from both ends of a cell.
Identifier: GO:0051518
Synonyms: up regulation of bipolar cell growth; up-regulation of bipolar cell growth; upregulation of bipolar cell growth
Parent terms: is a positive regulation of unidimensional cell growth; is a regulation of bipolar cell growth
Regulates: positively regulates bipolar cell growth
